Organism: Xenopus tropicalis
Source: Gene Ontology annotations
Aspect: cellular component
Evidence codes: IBA biological aspect of ancestor; IEA electronic annotation; ISS sequence or structural similarity

Genes annotated directly (5):
- tppp3 (tubulin polymerization-promoting protein family member 3): colocalizes with, IBA
- mapre1: is active in, ISS | located in, ISS
- mid2 (midline 2): colocalizes with, IBA
- eml4: located in, ISS
- katnal2 (katanin p60 subunit A-like 2): located in, ISS

Genes annotated directly: located in, IEA | is active in, IBA (25):
- kif23 (kinesin family member 23)
- kif9 (kinesin family member 9)
- map1a
- map1b
- map1s
- map6
- tuba1al (tubulin alpha 1a like)
- tuba1b (tubulin alpha 1b)
- tuba1c (tubulin alpha 1c)
- tuba1cl.2 (tubulin alpha 1c like, gene 2)
- tuba1l (tubulin alpha 1 like)
- tuba4a (tubulin alpha 4a)
- tuba5 (tubulin alpha 5)
- tuba8 (tubulin alpha 8)
- tubal3 (tubulin alpha like 3 gene 1)
- tubb (tubulin beta class I)
- tubb1 (tubulin beta 1 class VI)
- tubb2b (tubulin beta 2B class IIb)
- tubb3 (tubulin beta 3 class III)
- tubb4a (tubulin beta 4A class IVa)
- tubb4b (tubulin beta 4B class IVb)
- tubb6 (tubulin beta 6 class V)
- tubd1 (tubulin delta 1)
- tube1 (tubulin epsilon 1)
- tubz1 (zeta tubulin)

Genes annotated directly: located in, IEA (19):
atat1 camsap1 camsap2 camsap3 cspp1 dynlrb1 dynlrb2 katnal1 klc1 klc4 LOC100497157 mid1 nusap1 spast tpx2 tuba1a tuba1cl tubal3.2 tubg1

Genes annotated directly: is active in, IBA (35):
- kif3a (kinesin family member 3A)
- kif2c (kinesin family member 2C)
- kif20a (kinesin family member 20A)
- kif6 (kinesin family member 6)
- cenpe (centromere protein E)
- kif13a (kinesin family member 13A)
- kif22 (kinesin family member 22)
- fsd1 (fibronectin type III and SPRY domain containing 1)
- drc4 (dynein regulatory complex subunit 4)
- kif13b (kinesin family member 13B)
- LOC108648793 (kinesin-like protein Klp98A)
- mx1 (MX dynamin-like GTPase 1)
- akna (AT-hook transcription factor)
- kif2a (kinesin heavy chain member 2A)
- opa1 (optic atrophy 1 (autosomal dominant))
- kif24 (kinesin family member 24)
- ccdc66 (coiled-coil domain containing 66)
- dnm1l (dynamin 1-like)
- kif28 (kinesin-like protein 28)
- LOC116407776 (kinesin-like protein KIF13B)
- dnm2 (dynamin 2)
- tuba1cl.3 (tubulin alpha 1c like, gene 3)
- cdk2ap2 (cyclin-dependent kinase 2 associated protein 2)
- LOC108648901 (uncharacterized LOC108648901)
- kif3c (kinesin family member 3C)
- dcdc2 (doublecortin domain containing 2)
- LOC116407755 (kinesin-like protein KIF13A)
- aknad1 (AKNA domain containing 1)
- LOC100497128 (uncharacterized LOC100497128)
- macf1
- dnm3 (dynamin 3)
- XB5953084 (provisional ortholog of kinesin family member 20A)
- LOC100490836 (kinesin-like protein KIF13B)
- dcdc2b (doublecortin domain containing 2B)
- dnm1 (dynamin 1)

Further genes annotated to more specific terms (75):
- abraxas2 (abraxas 2, BRISC complex subunit)
- apc (adenomatous polyposis coli)
- apc2 (adenomatosis polyposis coli 2)
- aurka (aurora kinase A)
- aurkb (aurora kinase B)
- ccdc57 (coiled-coil domain containing 57)
- cdk5rap2 (CDK5 regulatory subunit associated protein 2)
- cep162 (centrosomal protein 162kDa)
- cfap20 (cilia and flagella associated protein 20)
- cfap210 (cilia and flagella associated protein 210)
- cfap96 (cilia and flagella associated protein 96)
- cimip2b
- cimip2c
- ckap5 (cytoskeleton associated protein 5)
- clasp1 (cytoplasmic linker associated protein 1)
- clip1 (CAP-Gly domain containing linker protein 1)
- clip2 (CAP-Gly domain containing linker protein 2)
- clip3 (CAP-Gly domain containing linker protein 3)
- clip4 (CAP-Gly domain containing linker protein family member 4)
- clmp (CXADR-like membrane protein)
- cul3 (cullin 3)
- dnaaf8 (dynein axonemal assembly factor 8)
- dnhd1 (dynein heavy chain domain 1)
- efhb (EF-hand domain family member B)
- efhc1 (EF-hand domain (C-terminal) containing 1)
- efhc2 (EF-hand domain containing 2)
- enkd1 (enkurin domain containing 1)
- enkur (enkurin, TRPC channel interacting protein)
- gas2l1 (growth arrest specific 2 like 1)
- gas2l2 (growth arrest specific 2 like 2)
- gramd2b (GRAM domain containing 2B)
- gtse1 (G2 and S-phase expressed 1)
- haus2 (HAUS augmin like complex subunit 2)
- haus6 (HAUS augmin like complex subunit 6)
- ift70a (intraflagellar transport 70a)
- kif11 (kinesin family member 11)
- kif20b (kinesin family member 20B)
- kif3b (kinesin family member 3B)
- klhl22 (kelch like family member 22)
- knstrn (kinetochore localized astrin (SPAG5) binding protein)
- kntc1 (kinetochore associated 1)
- LOC100490937
- LOC100497718 (centrosomal protein of 162 kDa-like)
- LOC116410971 (centrosomal protein of 162 kDa-like)
- LOC116411510 (UPF0691 protein C9orf116 homolog)
- map10
- map9
- mapre2
- mapre3
- mns1 (meiosis specific nuclear structural 1)
- nav3 (neuron navigator 3)
- nckap5l (NCK-associated protein 5-like)
- nme7 (NME/NM23 family member 7)
- numa1 (nuclear mitotic apparatus protein 1)
- pierce2
- reep1 (receptor accessory protein 1)
- reep2 (receptor accessory protein 2)
- reep3 (receptor accessory protein 3)
- reep4 (receptor accessory protein 4)
- rmdn1
- rmdn2
- rmdn3
- saxo2 (stabilizer of axonemal microtubules 2)
- selenos (selenoprotein S)
- ska2 (spindle and kinetochore associated complex subunit 2)
- ska3 (spindle and kinetochore associated complex subunit 3)
- slain1 (SLAIN motif family member 1)
- slain2 (SLAIN motif family member 2)
- snph (syntaphilin)
- spmip8
- sybu (syntabulin)
- tbcb (tubulin folding cofactor B)
- togaram1 (TOG array regulator of axonemal microtubules 1)
- togaram2 (TOG array regulator of axonemal microtubules 2)
- ttl (tubulin tyrosine ligase)

GO term: microtubule
Any of the long, generally straight, hollow tubes of internal diameter 12-15 nm and external diameter 24 nm found in a wide variety of eukaryotic cells; each consists (usually) of 13 protofilaments of polymeric tubulin, staggered in such a manner that the tubulin monomers are arranged in a helical pattern on the microtubular surface, and with the alpha/beta axes of the tubulin subunits parallel to the long axis of the tubule; exist in equilibrium with pool of tubulin monomers and can be rapidly assembled or disassembled in response to physiological stimuli; concerned with force generation, e.g. in the spindle.
Identifier: GO:0005874
Synonyms: microtubuli; microtubulus
Parent terms: is a polymeric cytoskeletal fiber; part of microtubule cytoskeleton
Child terms with annotated genes: spindle microtubule (20); cytoplasmic microtubule (43); microtubule end (21)
